GO term: creatinine metabolic process
Species: Homo sapiens
Database: Gene Ontology annotations
Description: The chemical reactions and pathways involving creatinine, 2-amino-1,5-dihydro-1-methyl-4H-imidazol-4-one, an end product of creatine metabolism and a normal constituent of urine.
Identifier: GO:0046449
Synonyms: creatinine metabolism
Parent terms: is a lactam metabolic process
Aspect: biological process
Evidence codes: IEA electronic annotation; IMP mutant phenotype

Genes annotated directly (2):
- MME (membrane metalloendopeptidase): involved in, IMP PMID:22024547
- SLC16A12 (solute carrier family 16 member 12): involved in, IEA
